Gene list: cognitive ability
Species: Homo sapiens
Database: Harmonizome dataset GAD Gene-Disease Associations
Description: The ability to learn and to deal with new situations and to deal effectively with tasks involving abstractions. (Experimental Factor Ontology, EFO_0004337)
Set type: disease
Association: gene-disease associations curated from genetic association studies
Measurement: genetic association by data aggregation from genome-wide association and other genetic association studies

Genes (77):
- IL1B (interleukin 1 beta)
- CRP (C-reactive protein)
- MT-ND2 (mitochondrially encoded NADH dehydrogenase 2)
- WRN (WRN RecQ like helicase)
- MT-TT (mitochondrially encoded tRNA threonine)
- KRAS (KRas proto-oncogene, GTPase)
- MT-CO2 (mitochondrially encoded cytochrome c oxidase II)
- NQO2 (N-ribosyldihydronicotinamide:quinone dehydrogenase 2)
- MT-CO3 (mitochondrially encoded cytochrome c oxidase III)
- DTNBP1 (dystrobrevin binding protein 1)
- RNR2 (RNA, ribosomal 45S cluster 2)
- SHANK3 (SH3 and multiple ankyrin repeat domains 3)
- ADRA2C (adrenoceptor alpha 2C)
- BDNF (brain derived neurotrophic factor)
- MT-ND3 (mitochondrially encoded NADH dehydrogenase 3)
- TPH2 (tryptophan hydroxylase 2)
- MT-TE (mitochondrially encoded tRNA glutamic acid)
- MT-CO1 (mitochondrially encoded cytochrome c oxidase I)
- GSTT1 (glutathione S-transferase theta 1)
- BRAF (B-Raf proto-oncogene, serine/threonine kinase)
- LRP1 (LDL receptor related protein 1)
- MMP9 (matrix metallopeptidase 9)
- REST (RE1 silencing transcription factor)
- GSTM1 (glutathione S-transferase mu 1)
- HSD11B1 (hydroxysteroid 11-beta dehydrogenase 1)
- NR4A2 (nuclear receptor subfamily 4 group A member 2)
- RAF1 (Raf-1 proto-oncogene, serine/threonine kinase)
- ALDH5A1 (aldehyde dehydrogenase 5 family member A1)
- MT-ND5 (mitochondrially encoded NADH dehydrogenase 5)
- MT-CYB (mitochondrially encoded cytochrome b)
- MT-ATP6 (mitochondrially encoded ATP synthase 6)
- SLC6A3 (solute carrier family 6 member 3)
- PPARG (peroxisome proliferator activated receptor gamma)
- RGS4 (regulator of G protein signaling 4)
- PTPN11 (protein tyrosine phosphatase non-receptor type 11)
- DAOA (D-amino acid oxidase activator)
- CLSTN2 (calsyntenin 2)
- LRP1B (LDL receptor related protein 1B)
- MT-ND6 (mitochondrially encoded NADH dehydrogenase 6)
- FMR1 (fragile X messenger ribonucleoprotein 1)
- DCLK1 (doublecortin like kinase 1)
- MT-TG (mitochondrially encoded tRNA glycine)
- TRS-AGA2-4 (tRNA-Ser (anticodon AGA) 2-4)
- COMT (catechol-O-methyltransferase)
- APOE (apolipoprotein E)
- MT-ND4 (mitochondrially encoded NADH dehydrogenase 4)
- GSTP1 (glutathione S-transferase pi 1)
- HTT (huntingtin)
- MT-ND4L (mitochondrially encoded NADH 4L dehydrogenase)
- NRXN1 (neurexin 1)
- ADRA2A (adrenoceptor alpha 2A)
- MAPT (microtubule associated protein tau)
- PPP1R1B (protein phosphatase 1 regulatory inhibitor subunit 1B)
- VDR (vitamin D receptor)
- LMNA (lamin A/C)
- DISC1 (DISC1 scaffold protein)
- CYP46A1 (cytochrome P450 family 46 subfamily A member 1)
- DRD4 (dopamine receptor D4)
- MT-TQ (mitochondrially encoded tRNA glutamine)
- HSPA8 (heat shock protein family A (Hsp70) member 8)
- MAP2K1 (mitogen-activated protein kinase kinase 1)
- IL1RAPL1 (interleukin 1 receptor accessory protein like 1)
- MT-TS2 (mitochondrially encoded tRNA serine 2 (AGU/C))
- PRNP (prion protein (Kanno blood group))
- SOS1 (SOS Ras/Rac guanine nucleotide exchange factor 1)
- MT-TR (mitochondrially encoded tRNA arginine)
- MT-TL2 (mitochondrially encoded tRNA leucine 2 (CUN))
- MT-ATP8 (mitochondrially encoded ATP synthase 8)
- CST3 (cystatin C)
- SLC6A4 (solute carrier family 6 member 4)
- WWC1 (WW and C2 domain containing 1)
- KL (klotho)
- SORL1 (sortilin related receptor 1)
- DRD5 (dopamine receptor D5)
- MT-ND1 (mitochondrially encoded NADH dehydrogenase 1)
- HRAS (HRas proto-oncogene, GTPase)
- NCSTN (nicastrin)
